Organism: Homo sapiens
Source: Probes & Drugs

Targets (8):
- TGR: biochemical pActivity 4.15
- L3MBTL1 (L3MBTL histone methyl-lysine binding protein 1): biochemical pActivity 4.4
- FBXO3 (F-box protein 3): biochemical pActivity 4.7
- CAWG_05553: cellular pActivity 6.11
- RORC (RAR related orphan receptor C): biochemical pActivity 5.7
- PF3D7_1443900: biochemical pActivity 5.33
- HSP90AA1 (heat shock protein 90 alpha family class A member 1): biochemical pActivity 5.33
- KMT2A (lysine methyltransferase 2A): biochemical pActivity 4.65

Compound: WAY-337352
